Organism: Rattus norvegicus
Source: Gene Ontology annotations
Aspect: biological process
Evidence codes: IBA biological aspect of ancestor; IEA electronic annotation; ISO sequence orthology; ISS sequence or structural similarity

Genes annotated directly (2):
- Hdac6 (histone deacetylase 6): involved in, ISS
- Zcchc3 (zinc finger CCHC-type containing 3): involved in, IBA; IEA; ISO

Genes annotated directly: involved in, IEA; ISO (5):
Pum1, Dhx58, Pum2, Dhx35, Ankrd17

Genes annotated directly: involved in, ISO (9):
Usp17la2, Oasl, Zc3hav1, Usp17la, Usp17l8, Ddx60, Usp17lh, Trim15, Usp15

GO term: positive regulation of RIG-I signaling pathway
Any process that activates or increases the frequency, rate or extent of RIG-I signaling pathway.
Identifier: GO:1900246
Synonyms: positive regulation of DDX58 signaling pathway; positive regulation of retinoic acid inducible gene I signaling pathway; positive regulation of RIG-I signalling pathway; up regulation of DDX58 signaling pathway; up regulation of retinoic acid inducible gene I signaling pathway; up regulation of RIG-I signaling pathway
Parent terms: is a regulation of RIG-I signaling pathway; is a positive regulation of pattern recognition receptor signaling pathway; is a positive regulation of intracellular signal transduction
Regulates: positively regulates RIG-I signaling pathway
